endoplasmic reticulum organization
Homo sapiens, Gene Ontology annotations

A process that is carried out at the cellular level which results in the assembly, arrangement of constituent parts, or disassembly of the endoplasmic reticulum.

Identifier: GO:0007029
Synonyms: endoplasmic reticulum organisation; ER organisation
Parent terms: is a organelle organization; part of endomembrane system organization
Child terms with annotated genes: endoplasmic reticulum membrane fusion (5); protein insertion into ER membrane (31); endoplasmic reticulum localization (3); endoplasmic reticulum polarization (1); endoplasmic reticulum tubular network organization (20); endoplasmic reticulum membrane organization (16)
Aspect: biological process
Evidence codes: IBA biological aspect of ancestor; IDA direct assay; IEA electronic annotation; IMP mutant phenotype; ISS sequence or structural similarity

Genes annotated directly (16):
- BNIP1 (BCL2 interacting protein 1): involved in, IMP PMID:15272311
- DOP1B (DOP1 leucine zipper like protein B): involved in, ISS PMID:16301316
- JAGN1 (jagunal vesicle mediated transporter 1): involved in, IEA; IBA
- LNPK (lunapark, ER junction formation factor): involved in, IMP PMID:30032983
- LRRK2 (leucine rich repeat kinase 2): involved in, IMP PMID:25201882; IBA; IEA
- MAPK15 (mitogen-activated protein kinase 15): involved in, IMP PMID:21847093
- RTN4 (reticulon 4): involved in, IDA PMID:27786289
- SEC16A (SEC16 homolog A, endoplasmic reticulum export factor): involved in, IMP PMID:17428803; IDA PMID:21768384; IEA
- SEC16B (SEC16 homolog B, endoplasmic reticulum export factor): involved in, IDA PMID:21768384
- SEC61A1 (SEC61 translocon subunit alpha 1): acts upstream of or within, IMP PMID:22375059
- SMPD4 (sphingomyelin phosphodiesterase 4): involved in, IMP PMID:31495489
- SPTSSB (serine palmitoyltransferase small subunit B): acts upstream of or within, ISS | involved in, IBA
- TMCC1 (transmembrane and coiled-coil domain family 1): involved in, IMP PMID:24454821
- TOR1AIP2 (torsin 1A interacting protein 2): involved in, IMP PMID:24275647; IBA
- TOR1B (torsin family 1 member B): involved in, IDA PMID:24275647
- VAPB (VAMP associated protein B and C): involved in, IMP PMID:18713837

Genes annotated directly: involved in, ISS (5):
CAV2, EIF2AK3, GAK, REEP5, REEP6

Genes annotated directly: involved in, IBA (4):
ATL1, ATL2, ATL3, RNF112

Shown not to apply (2):
- DNM1L (dynamin 1L): involved in, IMP PMID:11514614
- VAPA (VAMP associated protein A): involved in, IMP PMID:18713837

Further genes annotated to more specific terms (54):
ARL6IP1 BAG6 CAMLG CCDC47 DMTN EMC1 EMC10 EMC2 EMC3 EMC4 EMC6 EMC7 EMC8 EMC9 GET1 GET3 GET4 LPCAT3 MMGT1 NCLN NOMO1 NOMO2 NOMO3 POLR2M RAB10
RAB18 RAB5IF REEP1 REEP2 REEP3 REEP4 RETREG3 RTN1 RTN2 RTN3 SGTA SHTN1 STEEP1 STX18 TLE6 TMCO1 TMEM147 TMEM170A TMEM33 TRAM1 TRAM1L1 TRAM2 TRDN UBL4A VCPIP1
WDR83OS WNK1 ZBED3 ZFYVE27
